Compound: Riviciclib
Species: Homo sapiens
Database: Probes & Drugs

Targets (13):
- CCNA1 (cyclin A1): biochemical pActivity 6.65
- CCNA2 (cyclin A2): biochemical pActivity 6.65
- CCNB1 (cyclin B1): biochemical pActivity 7.1
- CCNB2 (cyclin B2): biochemical pActivity 7.1
- CCNB3 (cyclin B3): biochemical pActivity 7.1
- CCND1 (cyclin D1): biochemical pActivity 7.2
- CCND3 (cyclin D3): biochemical pActivity 6.4
- CCNT1 (cyclin T1): biochemical pActivity 7.7
- CDK1 (cyclin dependent kinase 1): biochemical pActivity 7.1
- CDK2 (cyclin dependent kinase 2): biochemical pActivity 6.65
- CDK4 (cyclin dependent kinase 4): biochemical pActivity 7.2
- CDK6 (cyclin dependent kinase 6): biochemical pActivity 6.4
- CDK9 (cyclin dependent kinase 9): biochemical pActivity 7.7
